# membrane fusion

Organism: Sus scrofa
Source: Gene Ontology annotations
Aspect: biological process
Evidence codes: IBA biological aspect of ancestor; IEA electronic annotation

The membrane organization process that joins two lipid bilayers to form a single membrane.

Genes annotated directly: involved in, IEA (12):
- SEC22B (SEC22 homolog B, vesicle trafficking protein)
- DCSTAMP (dendrocyte expressed seven transmembrane protein)
- STX1B (syntaxin 1B)
- STX10 (syntaxin 10)
- STX19 (syntaxin 19)
- HACE1 (HECT domain and ankyrin repeat containing E3 ubiquitin protein ligase 1)
- VTI1A (vesicle transport through interaction with t-SNAREs 1A)
- STX18 (syntaxin 18)
- USE1 (unconventional SNARE in the ER 1)
- STX3 (syntaxin 3)
- BET1L (Bet1 golgi vesicular membrane trafficking protein like)
- STX5 (syntaxin 5)

Genes annotated directly: involved in, IBA (4):
DYSF HUWE1 FER1L5 USO1

Further genes annotated to more specific terms (67):
A0A8W4FLU3, ANKFY1, ATL1, ATL2, ATP13A2, BET1, BNIP1, CAV2, CLN3, CLTRN, CTSL, EEA1, EPG5, GAS6, GOSR1, GOSR2, LOC100519098, MYH9, NKD2, PIKFYVE, PIP4K2A, PIP4K2B, PLEKHM1, PRRT2, RAB14,
RAB20, RAB32, RAB34, RAB39A, RAB7B, RAB8A, RUBCNL, RUFY4, SNAP23, SNAP25, SNAP29, SNCA, SOX30, STX11, STX12, STX16, STX17, STX1A, STX2, STX4, STX6, STX7, STXBP1, STXBP2, SYT4,
TGFBRAP1, TLK1, TMEM175, VAMP2, VAMP3, VAMP4, VAMP7, VAMP8, VCPIP1, VPS16, VPS18, VPS41, VPS4A, VPS8, VTI1B, YIPF7, YKT6

Identifier: GO:0061025
Synonyms: cellular membrane fusion
Parent terms: is a membrane organization
Child terms with annotated genes: membrane fusion involved in acrosome reaction (1); fusion of virus membrane with host plasma membrane (2); organelle membrane fusion (68)
